GO term: methylenetetrahydrofolate reductase (NADPH) activity
Species: Caenorhabditis elegans
Database: Gene Ontology annotations
Description: Catalysis of the reaction: (6S)-5-methyl-5,6,7,8-tetrahydrofolate + NADP+ = (6R)-5,10-methylene-5,6,7,8-tetrahydrofolate + NADPH + H+.
Identifier: GO:0106313
Parent terms: is a methylenetetrahydrofolate reductase [NAD(P)H] activity
Aspect: molecular function
Evidence codes: IEA electronic annotation; ISS sequence or structural similarity

Genes annotated directly (1):
- mthf-1 (putative methylenetetrahydrofolate reductase (NADPH)): enables, IEA; ISS
